Organism: Rattus norvegicus
Source: Gene Ontology annotations
Aspect: biological process
Evidence codes: IBA biological aspect of ancestor; IDA direct assay; IEA electronic annotation; ISO sequence orthology

Genes annotated directly (5):
- Adcy8 (adenylate cyclase 8): involved in, IDA PMID:16186630
- Oprd1 (opioid receptor, delta 1): involved in, IBA; IEA; ISO
- Oprk1 (opioid receptor, kappa 1): involved in, IBA; IEA; ISO
- Oprm1 (opioid receptor, mu 1): involved in, IBA; ISO
- Penk (proenkephalin): involved in, IEA; ISO

Genes annotated directly: involved in, IEA (4):
- Mrgprx2 (MAS related GPR family member X2)
- Npbwr1 (neuropeptides B and W receptor 1)
- Oprl1 (opioid related nociceptin receptor 1)
- Sigmar1 (sigma non-opioid intracellular receptor 1)

GO term: G protein-coupled opioid receptor signaling pathway
A G protein-coupled receptor signaling pathway initiated by an opioid binding to its receptor on the surface of a target cell, and ending with the regulation of a downstream cellular process.
Identifier: GO:0038003
Synonyms: opioid receptor signalling pathway
Parent terms: is a G protein-coupled receptor signaling pathway
Child terms with annotated genes: adenylate cyclase-inhibiting opioid receptor signaling pathway (2)
